histone H3K9me2 methyltransferase activity
Gallus gallus, Gene Ontology annotations

Catalysis of the reaction: N6,N6-dimethyl-L-lysyl9-[histone H3] + S-adenosyl-L-methionine = H+ + N6,N6,N6-trimethyl-L-lysyl9-[histone H3] + S-adenosyl-L-homocysteine. This reaction is the addition of a single methyl group to the dimethylated lysine residue at position 9 of histone H3, producing histone H3K9me3.

Identifier: GO:0140947
Synonyms: histone dimethyl-lysine(H3K9) N-methyltransferase activity (H3-K9 specific); histone H3K9me2 methylase activity
Parent terms: is a histone H3K9 methyltransferase activity
Aspect: molecular function
Evidence codes: IEA electronic annotation; ISS sequence or structural similarity

Genes annotated directly (3):
- SUV39H2 (suppressor of variegation 3-9 homolog 2): enables, ISS; IEA
- SETDB1 (SET domain bifurcated histone lysine methyltransferase 1): enables, IEA
- SETDB2 (SET domain bifurcated 2): enables, IEA
